muscular dystrophy-dystroglycanopathy type C12
Homo sapiens, Rat Genome Database disease ontology annotations

A muscular dystrophy-dystroglycanopathy characterized by limb-girdle congenital muscular dystrophy and cognitive impairment that has material basis in homozygous or compound heterozygous mutation in the POMK gene on chromosome 8p11.21.

Identifier: DOID:0112381
Synonyms: LGMD due to POMK deficiency; Limb-girdle muscular dystrophy due to POMK deficiency; MDDGC12; MUSCULAR DYSTROPHY-DYSTROGLYCANOPATHY (LIMB-GIRDLE), TYPE C, 12; MUSCULAR DYSTROPHY-DYSTROGLYCANOPATHY, LIMB-GIRDLE, POMK-RELATED
Parent terms: is a autosomal recessive limb-girdle muscular dystrophy; is a muscular dystrophy-dystroglycanopathy
Evidence codes: IAGP association of genotype and phenotype

Genes annotated directly (1):
- POMK (protein O-mannose kinase): IAGP from OMIM; IAGP from ClinVar PMID:17576681; IAGP from ClinVar PMID:24556084; 3 more
